calcium channel activity (GO:0005262)
Caenorhabditis elegans, WormEnrichr library GO Molecular Function GeneRIF

Set type: genes linked to the term through PubMed papers that mention both

Genes (20):
acs-1, apx-1, clp-1, crh-1, dop-3, egl-19, erl-1, gon-2, grk-2, gtl-1, kin-1, mir-786, nca-2, pkc-2, pmr-1, shn-1, slo-1, slo-2, stim-1, unc-8
